decreased middle ear ossicle number
Mus musculus, Mouse Genome Informatics, Mammalian Phenotype annotations of single-gene genotypes

a reduction in the number of the small bones of the middle ear

Identifier: MP:0000040
Synonyms: decreased auditory ossicle bone number; reduced auditory ossicle bone number; reduced middle ear ossicle number
Parent terms: is a abnormal middle ear ossicle morphology
Child terms with annotated genes: absent stapes (11); absent incus (6); absent malleus (3); absent gonial bone (7)

Genes whose perturbation gives this phenotype (4):
- Ece1 (endothelin converting enzyme 1): Ece1<tm1Reh>/Ece1<tm1Reh> PMID:9449665
- Hoxa1 (homeobox A1): Hoxa1<tm1Mrc>/Hoxa1<tm1Mrc> PMID:1346922
- Fgfr1 (fibroblast growth factor receptor 1): Fgfr1<tm2Jrt>/Fgfr1<tm2Jrt> PMID:12514106
- Tfap2a (transcription factor AP-2, alpha): Tfap2a<tm1Will>/Tfap2a<tm1Will> PMID:8622766

Further genes annotated to more specific terms (14):
Gas1, Dlx5, Eya1, Six1, Ednra, Pbx1, Pitx1, Tbx1, Foxi3, Foxc2, Prrx1, Emx2, Nkx3-2, Hoxa2
